Organism: Gallus gallus
Source: Gene Ontology annotations
Aspect: biological process
Evidence codes: IBA biological aspect of ancestor; ISS sequence or structural similarity

Genes annotated directly (2):
- HPRT1 (hypoxanthine phosphoribosyltransferase 1): involved in, ISS
- LOC769866 (hypoxanthine-guanine phosphoribosyltransferase-like): involved in, IBA

GO term: guanine salvage
Any process that generates guanine, 2-amino-6-hydroxypurine, from derivatives of it without de novo synthesis.
Identifier: GO:0006178
Parent terms: is a purine nucleobase salvage; is a guanine biosynthetic process
